Organism: Homo sapiens
Source: DisGeNET, curated associations
Class: Disease or Syndrome

Associated genes (10):
- SCNN1G (sodium channel epithelial 1 subunit gamma): score 0.70; CTD, GENOMICS_ENGLAND, ORPHANET; 5 papers
- SCNN1A (sodium channel epithelial 1 subunit alpha): score 0.61; CTD, GENOMICS_ENGLAND, ORPHANET, UNIPROT; 7 papers
- SCNN1B (sodium channel epithelial 1 subunit beta): score 0.60; CTD, GENOMICS_ENGLAND, ORPHANET, UNIPROT; 6 papers
- NR3C2 (nuclear receptor subfamily 3 group C member 2): score 0.51; CTD; 0 papers
- GNAS (GNAS complex locus): score 0.30; CTD; 0 papers
- STX16 (syntaxin 16): score 0.30; CTD; 0 papers
- KLHL3 (kelch like family member 3): score 0.30; CTD; 1 papers
- WNK1 (WNK lysine deficient protein kinase 1): score 0.30; CTD; 1 papers
- WNK4 (WNK lysine deficient protein kinase 4): score 0.30; CTD; 1 papers
- GNAS-AS1 (GNAS antisense RNA 1): score 0.30; CTD; 0 papers

Disease: Pseudohypoaldosteronism, Type I, Autosomal Recessive
UMLS: C1449843
